Organism: Macaca mulatta
Source: Gene Ontology annotations
Aspect: biological process
Evidence codes: IEA electronic annotation

Genes annotated directly (2):
- PRKCG (protein kinase C gamma): involved in, IEA
- SLC1A1 (solute carrier family 1 member 1): involved in, IEA

Further genes annotated to more specific terms (2):
- PPP1R9B (protein phosphatase 1 regulatory subunit 9B)
- OPRM1 (opioid receptor mu 1)

GO term: response to morphine
Any process that results in a change in state or activity of a cell or an organism (in terms of movement, secretion, enzyme production, gene expression, etc.) as a result of a morphine stimulus. Morphine is an opioid alkaloid, isolated from opium, with a complex ring structure.
Identifier: GO:0043278
Parent terms: is a response to isoquinoline alkaloid
Child terms with annotated genes: cellular response to morphine (2)
